# protein binding

Organism: Macaca mulatta
Source: Gene Ontology annotations
Aspect: molecular function
Further genes annotated only to more specific terms: 5786
Evidence codes: IPI physical interaction; ISS sequence or structural similarity

Binding to a protein.

Genes annotated directly (5):
- BECN1 (beclin 1): enables, IPI with TRIM5 PMID:25127057
- CRTAP (cartilage associated protein): enables, ISS
- TBL1Y (transducin beta like 1 Y-linked): enables, ISS
- TGFB1 (transforming growth factor beta 1): enables, ISS
- TRIM5 (tripartite motif containing 5): enables, IPI with UniProtKB:Q13501 PMID:20357094; IPI with UniProtKB:P35998 PMID:22078707; IPI with UniProtKB:P43686 PMID:22078707; IPI with UniProtKB:P46471 PMID:22078707; 3 more

Identifier: GO:0005515
Synonyms: protein amino acid binding
Parent terms: is a binding
Child terms with annotated genes: SNARE binding (63); opsonin binding (13); complement binding (14); farnesylated protein binding (1); G-protein alpha-subunit binding (22); fibronectin binding (21); p53 binding (62); opsin binding (5); dystroglycan binding (8); signaling receptor binding (1089); calmodulin binding (88); lamin binding (11); profilin binding (10); beta-catenin binding (93); cytoskeletal protein binding (814); transcription factor binding (468); Wnt-protein binding (29); growth factor binding (110); enzyme binding (1674); protein domain specific binding (445); cytokine binding (127); clathrin binding (39); cyclin binding (26); hemoglobin binding (7); GTP-dependent protein binding (19); beta-2-microglobulin binding (14); kininogen binding (1); heat shock protein binding (100); translation initiation factor binding (27); G-protein beta-subunit binding (22); G-protein gamma-subunit binding (2); ubiquitin-like protein binding (101); copper-dependent protein binding (2); GTPase activating protein binding (10); apolipoprotein binding (9); very-low-density lipoprotein particle binding (4); inhibin binding (3); nodal binding (3); co-receptor binding (12); histone binding (165); identical protein binding (1660); X11-like protein binding (1); ATP-dependent protein binding (4); laminin binding (20); proteoglycan binding (25); angiostatin binding (3); phosphatidylinositol 3-kinase binding (21); insulin binding (5); insulin receptor substrate binding (9); transmembrane transporter binding (96); S100 protein binding (15); alpha-catenin binding (10); gamma-catenin binding (11); dynein light chain binding (9); dynein heavy chain binding (14); dynein intermediate chain binding (32); TRAIL binding (3); SMAD binding (68); virion binding (5); TAP binding (4)
